Organism: Arabidopsis thaliana
Source: Gene Ontology annotations
Aspect: biological process
Evidence codes: IBA biological aspect of ancestor; IEA electronic annotation; IGI genetic interaction; IMP mutant phenotype; ISS sequence or structural similarity

Genes annotated directly (42):
- ATX1: involved in, IMP PMID:21309869
- AT5G49760 (Leucine-rich repeat protein kinase family protein): involved in, IMP PMID:32076270
- LHCB2.1 (photosystem II light harvesting complex protein 2.1): involved in, ISS
- HLECRK (lectin-receptor kinase): acts upstream of or within, IMP PMID:22346749
- ZIFL1 (zinc induced facilitator-like 1): acts upstream of or within, IMP PMID:23524662
- HK5 (histidine kinase 5): involved in, IMP PMID:18560512
- iqd21 (IQ-domain 21): involved in, IMP PMID:10963598; IMP PMID:11429606; IMP PMID:16651523
- OZS1 (C4-dicarboxylate transporter/malic acid transport protein): involved in, IMP PMID:29463779
- WRKY70 (WRKY DNA-binding protein 70): involved in, IMP PMID:23815736
- CaS (calcium sensing receptor): acts upstream of or within, IMP PMID:18507772 | involved in, IEA; IBA
- TCTP (translationally controlled tumor protein): acts upstream of or within, IMP PMID:22610367
- ATCES1 (Alkaline phytoceramidase (aPHC)): involved in, IMP PMID:25619405
- AT4G35160 (O-methyltransferase family protein): acts upstream of or within, IMP PMID:32064655
- NSI (nuclear shuttle interacting): acts upstream of or within, IMP PMID:32064655 | involved in, IMP PMID:34812898
- AT2G43230 (Protein kinase superfamily protein): acts upstream of or within, IMP PMID:30967269
- EXO70B2 (exocyst subunit exo70 family protein B2): involved in, IMP PMID:27956469
- OST1 (Protein kinase superfamily protein): involved in, IMP PMID:30361234
- VPS34 (vacuolar protein sorting 34): acts upstream of or within positive effect, IMP PMID:32117334
- RD21A (Granulin repeat cysteine protease family protein): acts upstream of or within, IMP PMID:32453812
- GP ALPHA 1 (G protein alpha subunit 1): involved in, IMP PMID:29702752
- AT1G63490 (transcription factor jumonji (jmjC) domain-containing protein): acts upstream of or within, IMP PMID:31038749
- AT3G59780 (Rhodanese/Cell cycle control phosphatase superfamily protein): involved in, IEA
- OMT1 (O-methyltransferase 1): acts upstream of or within, IMP PMID:32064655
- KT1: acts upstream of or within, IMP PMID:22210899
- MPK4 (MAP kinase 4): involved in, IMP PMID:27923039
- NHX1 (Na+/H+ exchanger 1): acts upstream of or within, IGI with NHX2 PMID:22438021 | involved in, IBA
- AT4G00990 (Transcription factor jumonji (jmjC) domain-containing protein): acts upstream of or within positive effect, IMP PMID:34197643
- WRKY54 (WRKY DNA-binding protein 54): involved in, IMP PMID:23815736
- MPK12 (mitogen-activated protein kinase 12): involved in, IMP PMID:27923039
- AT1G23030 (ARM repeat superfamily protein): acts upstream of or within, IMP PMID:33347703
- LOG2: acts upstream of or within, IMP PMID:23696092
- LHCB2.2 (photosystem II light harvesting complex protein 2.2): involved in, IMP PMID:22143917
- MPK6 (MAP kinase 6): involved in, IMP PMID:27913741
- LHCB2.3 (photosystem II light harvesting complex protein 2.3): involved in, ISS
- PLDDELTA (phospholipase D delta): acts upstream of or within, IMP PMID:22392280; IMP PMID:22932846
- GHR1 (Leucine-rich receptor-like protein kinase family protein): involved in, IMP (part of response to reactive oxygen species) PMID:22730405; IMP PMID:29463779; IMP PMID:30361234
- HT1 (Protein kinase superfamily protein): involved in, IMP PMID:27923039
- EXO70B1 (exocyst subunit exo70 family protein B1): involved in, IMP PMID:27956469
- NHX2 (sodium hydrogen exchanger 2): acts upstream of or within, IGI with NHX1 PMID:22438021 | involved in, IBA
- Cand2 (Protein of unknown function, transmembrane-40): involved in, IMP PMID:29702752
- MAPKKK20 (mitogen-activated protein kinase kinase kinase 20): acts upstream of or within, IMP PMID:27913741
- MKK5 (MAP kinase kinase 5): involved in, IMP PMID:27913741

Shown not to apply (2):
- AT1G05805 (basic helix-loop-helix (bHLH) DNA-binding superfamily protein): involved in, IMP PMID:23779086
- FBH3 (basic helix-loop-helix (bHLH) DNA-binding superfamily protein): involved in, IMP PMID:23779086

GO term: regulation of stomatal closure
Any process that modulates the rate, frequency, or extent of stomatal closure. Stomatal closure is the process of closing of stomata, pores in the epidermis of leaves and stems bordered by two guard cells and serving in gas exchange.
Identifier: GO:0090333
Parent terms: is a regulation of stomatal movement
Regulates: regulates stomatal closure
